ZBTB8OS
Homo sapiens, miEAA, NPInter precursor

microRNAs (3):
- hsa-mir-411
- hsa-mir-216b
- hsa-mir-32
